Organism: Homo sapiens
Source: miEAA, miRTarBase mature

microRNAs (14):
hsa-miR-6778-3p, hsa-miR-877-3p, hsa-miR-1915-3p, hsa-miR-6840-3p, hsa-miR-6764-5p, hsa-miR-5571-5p, hsa-miR-576-5p, hsa-miR-4279, hsa-miR-4726-3p, hsa-miR-1281, hsa-miR-4485-5p, hsa-miR-149-5p, hsa-miR-498-5p, hsa-miR-4735-5p

microRNA set: FAM216A
